# PD231804

Organism: Homo sapiens
Source: Probes & Drugs

Targets (5):
- FFP: biochemical pActivity 5.5
- HPGD (15-hydroxyprostaglandin dehydrogenase): biochemical pActivity 4.6
- MAPT (microtubule associated protein tau): biochemical pActivity 4.7
- FTL (ferritin light chain): biochemical pActivity 4.4
- ALDH1A1 (aldehyde dehydrogenase 1 family member A1): biochemical pActivity 6.05
